Organism: Homo sapiens
Source: Enrichr library DGIdb Drug Targets 2024
Set type: protein targets of a drug or compound
Resource: https://dgidb.org/

Genes (73):
- ABCC1 (ATP binding cassette subfamily C member 1 (ABCC1 blood group))
- ABCG2 (ATP binding cassette subfamily G member 2 (JR blood group))
- AOC1 (amine oxidase copper containing 1)
- C3 (complement C3)
- CBX1 (chromobox 1)
- CCKBR (cholecystokinin B receptor)
- CHRM1 (cholinergic receptor muscarinic 1)
- CYP1A1 (cytochrome P450 family 1 subfamily A member 1)
- CYP1A2 (cytochrome P450 family 1 subfamily A member 2)
- CYP2C18 (cytochrome P450 family 2 subfamily C member 18)
- CYP2C19 (cytochrome P450 family 2 subfamily C member 19)
- CYP2C9 (cytochrome P450 family 2 subfamily C member 9)
- CYP3A4 (cytochrome P450 family 3 subfamily A member 4)
- DRD1 (dopamine receptor D1)
- DRD2 (dopamine receptor D2)
- DRD4 (dopamine receptor D4)
- DTNBP1 (dystrobrevin binding protein 1)
- ELAVL2 (ELAV like RNA binding protein 2)
- EPM2A (EPM2A glucan phosphatase, laforin)
- FAAH (fatty acid amide hydrolase)
- FASN (fatty acid synthase)
- FKBP5 (FKBP prolyl isomerase 5)
- GCG (glucagon)
- GDNF (glial cell derived neurotrophic factor)
- GFRA2 (GDNF family receptor alpha 2)
- GLP1R (glucagon like peptide 1 receptor)
- GRIN2B (glutamate ionotropic receptor NMDA type subunit 2B)
- GSTM1 (glutathione S-transferase mu 1)
- GSTT1 (glutathione S-transferase theta 1)
- HLA-B (major histocompatibility complex, class I, B)
- HLA-C (major histocompatibility complex, class I, C)
- HLA-DPB1 (major histocompatibility complex, class II, DP beta 1)
- HLA-DRB3 (major histocompatibility complex, class II, DR beta 3)
- HLA-DRB5 (major histocompatibility complex, class II, DR beta 5)
- HNMT (histamine N-methyltransferase)
- HRH1 (histamine receptor H1)
- HRH4 (histamine receptor H4)
- HTR1A (5-hydroxytryptamine receptor 1A)
- HTR2A (5-hydroxytryptamine receptor 2A)
- HTR2C (5-hydroxytryptamine receptor 2C)
- HTR3A (5-hydroxytryptamine receptor 3A)
- HTR7 (5-hydroxytryptamine receptor 7)
- IL2 (interleukin 2)
- ITIH3 (inter-alpha-trypsin inhibitor heavy chain 3)
- JUND (JunD proto-oncogene, AP-1 transcription factor subunit)
- KCNJ3 (potassium inwardly rectifying channel subfamily J member 3)
- LEP (leptin)
- MC4R (melanocortin 4 receptor)
- MIR1264 (microRNA 1264)
- MIR1912 (microRNA 1912)
- MTHFR (methylenetetrahydrofolate reductase)
- NFIB (nuclear factor I B)
- NQO2 (N-ribosyldihydronicotinamide:quinone dehydrogenase 2)
- NT5E (5'-nucleotidase ecto)
- NTRK2 (neurotrophic receptor tyrosine kinase 2)
- OXT (oxytocin/neurophysin I prepropeptide)
- PIK3CG (phosphatidylinositol-4,5-bisphosphate 3-kinase catalytic subunit gamma)
- POLI (DNA polymerase iota)
- PRKAA2 (protein kinase AMP-activated catalytic subunit alpha 2)
- PRKAB2 (protein kinase AMP-activated non-catalytic subunit beta 2)
- PRL (prolactin)
- RABEP1 (rabaptin, RAB GTPase binding effector protein 1)
- SH2B1 (SH2B adaptor protein 1)
- SLC1A1 (solute carrier family 1 member 1)
- SLC6A3 (solute carrier family 6 member 3)
- SLC6A4 (solute carrier family 6 member 4)
- SRC (SRC proto-oncogene, non-receptor tyrosine kinase)
- TBC1D1 (TBC1 domain family member 1)
- TRAC (T cell receptor alpha constant)
- TRAT1 (T cell receptor associated transmembrane adaptor 1)
- UGT1A1 (UDP glucuronosyltransferase family 1 member A1)
- UGT1A4 (UDP glucuronosyltransferase family 1 member A4)
- UGT2B10 (UDP glucuronosyltransferase family 2 member B10)

Set: CLOZAPINE
